# prostate carcinoma

Organism: Drosophila melanogaster
Source: Alliance of Genome Resources disease annotations
Evidence codes: IEA electronic annotation

A prostate cancer that has material basis in abnormally proliferating cells derives from epithelial cells.

Associated genes (32):
- Akt (Akt kinase): implicated via orthology, IEA based on AKT2 (Hsa)
- awd (abnormal wing discs): marker via orthology, IEA based on NME1 (Hsa)
- BI-1 (Bax Inhibitor-1): marker via orthology, IEA based on TMBIM6 (Hsa)
- Cdk12 (Cyclin-dependent kinase 12): implicated via orthology, IEA based on CDK13 (Hsa)
- CG41520 (uncharacterized protein): marker via orthology, IEA based on ANGPT1 (Hsa)
- Cht10 (Chitinase 10): marker via orthology, IEA based on CHI3L1 (Hsa)
- Cht7 (Chitinase 7): marker via orthology, IEA based on CHI3L1 (Hsa)
- Cht9 (Chitinase 9): marker via orthology, IEA based on CHI3L1 (Hsa)
- crc (cryptocephal): implicated via orthology, IEA based on ATF4 (Hsa)
- Crk (Crk oncogene): marker via orthology, IEA based on CRKL (Hsa)
- Decay (Death executioner caspase related to Apopain/Yama): marker via orthology, IEA based on Casp6 (Rno)
- dpp (decapentaplegic): marker via orthology, IEA based on BMP2 (Hsa), BMP4 (Hsa)
- E2f2 (E2F transcription factor 2): implicated via orthology, IEA based on E2F5 (Hsa)
- eIF3h (eukaryotic translation initiation factor 3 subunit h): implicated via orthology, IEA based on EIF3H (Hsa)
- HDAC1 (Histone deacetylase 1): marker via orthology, IEA based on HDAC2 (Hsa)
- HDAC3 (Histone deacetylase 3): marker via orthology, IEA based on HDAC3 (Hsa)
- Hmbs (Hydroxymethylbilane synthase): marker via orthology, IEA based on HMBS (Hsa)
- Idgf1 (Imaginal disc growth factor 1): marker via orthology, IEA based on CHI3L1 (Hsa)
- Idgf2 (Imaginal disc growth factor 2): marker via orthology, IEA based on CHI3L1 (Hsa)
- Idgf3 (Imaginal disc growth factor 3): marker via orthology, IEA based on CHI3L1 (Hsa)
- Idgf4 (Imaginal disc growth factor 4): marker via orthology, IEA based on CHI3L1 (Hsa)
- Idgf5 (Imaginal disc growth factor 5): marker via orthology, IEA based on CHI3L1 (Hsa)
- Idgf6 (Imaginal disc growth factor 6): marker via orthology, IEA based on CHI3L1 (Hsa)
- inaC (inactivation no afterpotential C): implicated via orthology, IEA based on PRKCA (Hsa)
- InR (Insulin-like receptor): marker via orthology, IEA based on Igf1r (Rno)
- Jra (Jun-related antigen): marker via orthology, IEA based on JUN (Hsa)
- p53 (p53): marker via orthology, IEA based on TP73 (Hsa)
- Pkc53E (Protein C kinase 53E): implicated via orthology, IEA based on PRKCA (Hsa)
- polo (polo): marker via orthology, IEA based on PLK1 (Hsa)
- SerRS (Seryl-tRNA synthetase): marker via orthology, IEA based on SARS1 (Hsa)
- Skp2 (S-phase kinase-associated protein 2): implicated via orthology, IEA based on SKP2 (Hsa)
- Stat92E (Signal-transducer and activator of transcription protein at 92E): implicated via orthology, IEA based on STAT6 (Hsa)

Further genes annotated to more specific terms (48):
- cact (cactus)
- Phb1 (Prohibitin 1)
- Ilk (Integrin linked kinase)
- fz4 (frizzled 4)
- Mkk4 (MAP kinase kinase 4)
- CG9436 (uncharacterized protein)
- Med (Medea)
- pan (pangolin)
- Art4 (Arginine methyltransferase 4)
- lic (licorne)
- rl (rolled)
- LRP1 (LDL receptor protein 1)
- CycE (Cyclin E)
- Myc (Myc)
- bnl (branchless)
- Chd1 (Chromodomain-helicase-DNA-binding protein 1)
- Dif (Dorsal-related immunity factor)
- Cyp312a1 (Cytochrome P450 312a1)
- ZnT41F (Zinc transporter 41F)
- Pkcdelta (Protein kinase C delta)
- Pal2 (Peptidyl-alpha-hydroxyglycine-alpha-amidating lyase 2)
- Cyp4ad1 (Cytochrome P450 4ad1)
- usp (ultraspiracle)
- Raf (Raf oncogene)
- Timp (Tissue inhibitor of metalloproteases)
- IKKbeta (I-kappaB kinase beta)
- hep (hemipterous)
- CG10863 (uncharacterized protein)
- Amacr (Alpha-methylacyl-CoA racemase)
- drk (downstream of receptor kinase)
- Tsp96F (Tetraspanin 96F)
- Pal1 (Peptidyl-alpha-hydroxyglycine-alpha-amidating lyase 1)
- tai (taiman)
- Pi3K92E (Phosphatidylinositol 3-kinase 92E)
- Dsor1 (Downstream of raf1)
- AdipoR (Adiponectin receptor)
- Sb (Stubble)
- aurA (aurora A)
- tefu (telomere fusion)
- Amph (Amphiphysin)
- Np (Notopleural)
- dap (dacapo)
- ARY (Aldo-keto reductase on Y)
- Pvf1 (PDGF- and VEGF-related factor 1)
- Rrp1 (Recombination repair protein 1)
- dl (dorsal)
- CycB (Cyclin B)
- Pvr (PDGF- and VEGF-receptor related)

Identifier: DOID:10286
Synonyms: carcinoma of prostate
Parent terms: is a prostate cancer; is a carcinoma
Child terms with annotated genes: castration-resistant prostate carcinoma (6); prostate adenocarcinoma (24); prostate carcinoma in situ (27)
